HFE-transferrin receptor complex
Bos taurus, Gene Ontology annotations

A protein complex containing at least HFE and a transferrin receptor (either TFR1/TFRC or TFR2), proposed to play a role in the sensing of transferrin-bound Fe (Fe2-Tf) on the plasma membrane to regulate hepcidin transcription.

Identifier: GO:1990712
Parent terms: is a plasma membrane signaling receptor complex
Aspect: cellular component
Evidence codes: IBA biological aspect of ancestor; IEA electronic annotation

Genes annotated directly (3):
- HJV (hemojuvelin BMP co-receptor): part of, IBA
- TFR2 (transferrin receptor 2): part of, IEA
- TFRC (transferrin receptor): part of, IEA
